mitotic nuclear division
Danio rerio, Gene Ontology annotations

A mitotic cell cycle process comprising the steps by which the nucleus of a eukaryotic cell divides; the process involves condensation of chromosomal DNA into a highly compacted form. Canonically, mitosis produces two daughter nuclei whose chromosome complement is identical to that of the mother cell.

Identifier: GO:0140014
Synonyms: mitosis
Parent terms: is a nuclear division; is a mitotic cell cycle process
Child terms with annotated genes: mitotic sister chromatid segregation (40); mitotic centrosome separation (2); exit from mitosis (7); mitotic nuclear membrane organization (4)
Aspect: biological process
Evidence codes: IBA biological aspect of ancestor; IEA electronic annotation; IMP mutant phenotype

Genes annotated directly (3):
- usp16 (ubiquitin specific peptidase 16): involved in, IEA
- klhdc8b (kelch domain containing 8B): involved in, IBA
- gcna (germ cell nuclear acidic peptidase): acts upstream of or within, IMP PMID:31839537

Further genes annotated to more specific terms (52):
abraxas1, abraxas2, akap8l, arhgef10, aurkb, banf1, bccip, bmb, ccdc61, cdca8, cenpi, cep192, chmp2a, chmp4ba, chmp7, clasp2, ewsr1a, kif11, kif23, kntc1, map9, mzt1, ncapd2, ncapg, ncapg2,
ncaph2, ndc80, ndel1a, ndel1b, nuf2, nusap1, phf13, ppp2r2d, ran, reep3b, seh1l, si:ch211-161h7.4, ska1, ska2, ska3, smc2, smc4, spast, spdl1, spice1, tex14, tmpoa, tpx2, ube2s, wrap73,
znf207a, znf207b
